# positive regulation of natural killer cell cytokine production

Organism: Mus musculus
Source: Gene Ontology annotations
Aspect: biological process
Evidence codes: IDA direct assay; IEA electronic annotation; IMP mutant phenotype; ISO sequence orthology; ISS sequence or structural similarity

Any process that activates or increases the frequency, rate, or extent of natural killer cell cytokine production.

Genes annotated directly (6):
- Cd160 (CD160 antigen): involved in, ISS; IEA; ISO
- Clnk (cytokine-dependent hematopoietic cell linker): involved in, IMP (occurs in CD4-positive type I NK T cell) PMID:16439675
- Gimap5 (GTPase, IMAP family member 5): involved in, ISO
- Gimap3 (GTPase, IMAP family member 3): involved in, ISO
- Cd226 (CD226 antigen): acts upstream of or within, IMP (positively regulates natural killer cell cytokine production) PMID:24658051 | involved in, IEA
- Il21 (interleukin 21): acts upstream of or within, IDA (positively regulates natural killer cell cytokine production) PMID:14764669

Identifier: GO:0002729
Synonyms: positive regulation of NK cell cytokine production; up regulation of natural killer cell cytokine production; up-regulation of natural killer cell cytokine production; upregulation of natural killer cell cytokine production
Parent terms: is a positive regulation of natural killer cell mediated immunity; is a positive regulation of cytokine production involved in immune response; is a regulation of natural killer cell cytokine production
Regulates: positively regulates natural killer cell cytokine production
